POLR2C
Homo sapiens, Harmonizome dataset Pathway Commons Protein-Protein Interactions

polymerase (RNA) II (DNA directed) polypeptide C, 33kDa. This gene encodes the third largest subunit of RNA polymerase II, the polymerase responsible for synthesizing messenger RNA in eukaryotes. The product of this gene contains a cysteine rich region and exists as a heterodimer with another polymerase subunit, POLR2J. These two subunits form a core subassembly unit of the polymerase. A pseudogene has been identified on chromosome 21. [provided by RefSeq, Jul 2008] (NCBI Entrez Gene Database, 5432)

Link: http://www.ncbi.nlm.nih.gov/gene/5432
Set type: interacting protein
Association: protein-protein associations from low-throughput or high-throughput protein-protein interaction data
Measurement: association by data aggregation

Genes (1160):
AARS1 ABCF1 ABT1 ACACA ACIN1 ACLY ACOT13 ACOT9 ACTBL2 ACTN4 ACTR3 ADD3 AFDN AFF1 AFF4 AGBL1 AGO1 AGO3 AHCTF1 AHNAK AIFM1 AIMP1 AIMP2 AKAP1 AKAP8
AKR1C1 ALDH1B1 ALDOA ALYREF AMOTL1 ANAPC1 ANAPC2 ANAPC5 ANP32A ANP32B ANXA1 ANXA2 AP2A1 AP2A2 AP2B1 AP2M1 APEX1 API5 APOBEC3C ARF6 ARHGEF1 ARID1A ARL2 ARNT ARPC3
ARPC4 ARRB1 ASCC3 ASF1A ASPH ATAD3A ATF4 ATF7IP ATIC ATP5F1A ATP5F1B ATP5F1C ATP5F1D ATP5PB ATP5PD ATP5PO ATP6V1B2 ATXN2L AUH BAG2 BAG6 BCAS2 BCLAF1 BMP2K BRCA1
BROX BUD23 BUD31 BYSL BZW2 C11orf58 C19orf53 C1QBP CACYBP CAD CAMK2G CAND1 CAP1 CAPRIN1 CAPZA1 CAPZB CAVIN1 CAVIN3 CBX3 CCAR1 CCDC124 CCDC86 CCDC88C CCHCR1 CCNC
CCNH CCNT1 CCNT2 CCT2 CCT3 CCT4 CCT5 CCT6A CCT7 CCT8 CDC23 CDC42 CDC5L CDK19 CDK2AP1 CDK7 CDK8 CDK9 CELF1 CELF2 CFL1 CHCHD1 CHCHD2 CHD3 CHD9
CHERP CHLSN CHTF18 CIRBP CKAP4 CKAP5 CLIC2 CLIC5 CLNS1A CLPB CLTB CLTC CMAS CMSS1 CNN2 CNOT1 CNP COL17A1 COLGALT1 COMT COPB1 COPE COPS5 CORO1B CORO1C
CPNE1 CPSF1 CPSF2 CPSF6 CPSF7 CPT1A CRYBG1 CSDE1 CSNK2A1 CSNK2A2 CSNK2B CSTF1 CSTF2 CSTF3 CTDP1 CTNND1 CTR9 CUL1 CUL3 CUL5 CWF19L1 DAB2 DAP3 DARS1 DARS2
DAZAP1 DBR1 DCAF1 DCD DDA1 DDB1 DDOST DDRGK1 DDX1 DDX17 DDX18 DDX20 DDX21 DDX23 DDX27 DDX31 DDX39B DDX3X DDX42 DDX46 DDX47 DDX5 DDX50 DDX52 DDX54
DDX55 DDX56 DDX6 DHRS2 DHX15 DHX16 DHX30 DHX38 DHX57 DHX9 DIAPH1 DICER1 DIMT1 DIS3 DKC1 DLD DNAH1 DNAJA1 DNAJB1 DNAJC9 DNALI1 DNM2 DNMT3A DNMT3B DPY30
DRG1 DUS3L DYNLL1 EAF1 EAF2 ECPAS EEF1A1 EEF1A2 EEF1B2 EEF1D EEF1E1 EEF1G EEF2 EFTUD2 EHBP1L1 EHHADH EIF2S1 EIF2S2 EIF2S3 EIF3A EIF3B EIF3C EIF3CL EIF3D EIF3E
EIF3F EIF3G EIF3H EIF3I EIF3K EIF3L EIF3M EIF4A1 EIF4B EIF4E EIF4EBP3 EIF4G1 EIF4H EIF5 EIF5B ELAVL1 ELL ELL2 ELP1 EMG1 EML4 ENO1 EPB41 EPB41L1 EPN1
EPRS1 EPS15 ERCC1 ERCC2 ERCC3 ERCC4 ERCC5 ERCC6 ERCC8 ERG28 ERH ERLIN2 ESF1 ESYT1 ESYT2 EWSR1 EXOC4 EXOSC4 EXOSC5 EXOSC6 FAF1 FAM120A FAM151B FAR1 FARP1
FARSB FASTKD2 FAU FBL FDFT1 FEN1 FERMT3 FGF3 FGFBP1 FHOD1 FIP1L1 FLNA FLNB FLOT1 FLOT2 FMR1 FN1 FNTA FSCN1 FUBP1 FUBP3 FUS FXR1 G3BP1 G3BP2
G6PD GALE GAR1 GART GCN1 GDI2 GEMIN5 GLRX3 GLUD1 GMPS GNAI3 GNL3 GPC4 GPKOW GPN3 GRB7 GRWD1 GSTK1 GSTO1 GTF2B GTF2E1 GTF2F1 GTF2F2 GTF2H1 GTF2H2
GTF2H3 GTF2H4 GTF2I GTF3C1 GTF3C3 GTPBP1 GTPBP10 GTPBP4 GUF1 GVINP1 H1-1 H1-10 H1-2 H1-3 H1-4 H1-5 H2AC1 H2AC20 H2AJ H2AZ2 H2BC11 H2BC12L H2BC15 H2BC21 H3-3A
H4C6 HACD3 HADHA HADHB HARS1 HARS2 HAUS7 HBA2 HCFC1 HDAC1 HDAC6 HDLBP HEXIM1 HEXIM2 HKDC1 HMGA1 HMGB1 HMGB2 HMGB3 HNF4A HNRNPA0 HNRNPA1 HNRNPA2B1 HNRNPA3 HNRNPAB
HNRNPC HNRNPD HNRNPDL HNRNPF HNRNPH1 HNRNPH2 HNRNPH3 HNRNPK HNRNPL HNRNPLL HNRNPM HNRNPR HNRNPU HNRNPUL1 HNRNPUL2 HPSE HS2ST1 HSD17B4 HSDL2 HSPA1B HSPA1L HSPA5 HSPA6 HSPA8 HSPA9
HSPD1 HSPG2 HTATSF1 IARS1 IDI1 IFI16 IGF2BP1 IGF2BP2 IGF2BP3 IGF2R IK ILF2 ILF3 ILK IMP3 IMPDH2 INTS1 INTS10 INTS12 INTS2 INTS3 INTS5 INTS6 IPO4 IPO5
IQGAP1 ITCH ITGA4 ITGA5 ITGAV ITGB1 KANK2 KANSL3 KARS1 KCTD12 KDM1A KHDRBS1 KHSRP KIDINS220 KPNA2 KPNA4 KPNB1 KRT1 KRT10 KRT18 KRT2 KRT31 KRT5 LAD1 LARP1
LARP4 LARS1 LASP1 LCP1 LDHA LDHB LGALS1 LIG3 LIN7C LMNA LONP1 LRBA LRIF1 LRPPRC LRRC47 LRRC59 LSG1 LSM1 LSM12 LSM14A LSM2 LSM3 LSM6 LSM7 LUC7L
LUC7L2 LUC7L3 MACF1 MAMDC2 MAP4 MAP4K4 MAPRE1 MARCKS MARK2 MARS1 MATR3 MCM2 MCM3 MCM4 MCM5 MCM6 MDC1 MDH2 MDN1 ME2 MED1 MED10 MED11 MED12 MED13
MED13L MED14 MED15 MED16 MED17 MED18 MED19 MED20 MED21 MED22 MED23 MED24 MED25 MED26 MED27 MED28 MED29 MED30 MED31 MED4 MED6 MED7 MED8 MED9 METTL1
METTL3 MGME1 MICU1 MNAT1 MOGS MPG MPHOSPH10 MPP1 MRM1 MRPL11 MRPL12 MRPL13 MRPL17 MRPL40 MRPL48 MRPL9 MRPS11 MRPS12 MRPS14 MRPS16 MRPS18B MRPS18C MRPS2 MRPS22 MRPS23
MRPS27 MRPS28 MRPS31 MRPS34 MRPS35 MRPS6 MRPS7 MRPS9 MRTO4 MSH2 MSH6 MSN MTA2 MTDH MTFMT MTHFD1 MTREX MYBBP1A MYH10 MYH9 MYL12A MYL12B MYL4 MYL6 MYOG
NAA15 NAA38 NACA NAP1L1 NAPA NAPG NARS1 NARS2 NASP NAT10 NCAPD3 NCBP1 NDUFA2 NDUFA5 NDUFA9 NDUFS3 NDUFV2 NECAB2 NECAP2 NEDD4 NEDD8 NELFA NELFB NELFCD NELFE
NFKBIA NHP2 NME1 NME2 NMT1 NOA1 NOC3L NOC4L NOL8 NOLC1 NONO NOP14 NOP16 NOP53 NOP56 NOP58 NOP9 NPM1 NQO2 NSUN2 NUCLEOLIN NUDT21 NUFIP2 NUMA1 NUP155
NUP205 NUP210 NUSAP1 NXF1 OBSL1 OGT OLA1 P3H1 P4HB PA2G4 PABPC1 PABPN1 PAFAH1B2 PAICS PARP1 PBXIP1 PCBP1 PCBP2 PCNA PDAP1 PDCD10 PDCD5 PDHB PDIA6 PDLIM5
PECR PEG10 PEG3 PELP1 PES1 PFKL PFKP PGAM5 PGD PGGT1B PGK1 PHB1 PHF5A PHF8 PHGDH PI4KA PICALM PIP4K2A PKM PKP3 PLEC PLK1 PLOD1 PLOD3 PLRG1
PNN PNO1 PNPLA6 POLD1 POLD3 POLDIP2 POLDIP3 POLR1A POLR1C POLR1D POLR1G POLR2A POLR2B POLR2D POLR2E POLR2F POLR2G POLR2H POLR2I POLR2J POLR2K POLR2L POLR3A POLR3C POLR3D
POLR3G POLRMT POP1 POP4 POP5 PPID PPIG PPIL4 PPP1CA PPP1CB PPP1CC PPP1R10 PPP2CA PPP2R1A PPP4R1 PRDX3 PRDX6 PRKCB PRKCI PRKDC PRMT1 PRMT5 PRP4K PRPF19 PRPF3
PRPF31 PRPF4 PRPF6 PRPF8 PRPS2 PRRC2C PSMA2 PSMA5 PSMA6 PSMB1 PSMB2 PSMB3 PSMB5 PSMC6 PSMD11 PSMD13 PSMG1 PSMG2 PSPC1 PTBP1 PTBP3 PTCD3 PTGES3 PTRH2 PUF60
PUS1 PUS7 PYCR3 QARS QKI RAB10 RAB11B RAB35 RAB5C RAB7A RAC1 RACK1 RAD51 RAE1 RALY RANBP2 RANGAP1 RAP1B RAP2B RAPGEF2 RARS1 RARS2 RBBP4 RBM10 RBM12
RBM14 RBM15 RBM17 RBM19 RBM26 RBM27 RBM3 RBM39 RBM42 RBMX RCC1 RCC2 RECQL RECQL5 RFC1 RFC2 RFC4 RIF1 RNH1 RNMT RNPS1 RPA1 RPA2 RPAP1 RPAP2
RPAP3 RPL10 RPL10A RPL11 RPL12 RPL13A RPL14 RPL15 RPL17 RPL18 RPL18A RPL19 RPL21 RPL22 RPL23 RPL23A RPL24 RPL26 RPL26L1 RPL27 RPL27A RPL28 RPL29 RPL3 RPL30
RPL31 RPL32 RPL35 RPL36 RPL36A RPL38 RPL4 RPL5 RPL6 RPL7 RPL7A RPL8 RPLP0 RPLP1 RPLP2 RPN1 RPP30 RPP38 RPS10 RPS11 RPS12 RPS13 RPS14 RPS15 RPS15A
RPS16 RPS17 RPS18 RPS19 RPS2 RPS20 RPS23 RPS24 RPS25 RPS26 RPS27 RPS27L RPS28 RPS29 RPS3 RPS3A RPS4X RPS4Y1 RPS5 RPS6 RPS7 RPS8 RPS9 RPSA RRP12
RRS1 RSL1D1 RSU1 RTCA RTCB RTRAF RUVBL1 RUVBL2 RXRB S100A10 S100A8 SAFB2 SAR1A SART1 SART3 SCAF4 SCRIB SEC22B SEC23B SEC24C SEC61B SEPTIN2 SEPTIN7 SEPTIN9 SERBP1
SET SF1 SF3A1 SF3A2 SF3A3 SF3B1 SF3B2 SF3B3 SF3B4 SF3B5 SFPQ SGPL1 SHMT2 SIN3A SIPA1 SKIC3 SKIC8 SLC1A3 SLC25A1 SLC25A3 SLC25A4 SLC3A2 SLIRP SLTM SMAD6
SMAP2 SMARCC1 SMARCC2 SMC4 SMCHD1 SMN2 SMU1 SMURF2 SNAP23 SND1 SNRNP200 SNRNP70 SNRPA SNRPA1 SNRPB SNRPB2 SNRPC SNRPD1 SNRPD2 SNRPD3 SNRPE SNU13 SOX15 SOX2 SPATS2L
SPTBN1 SREK1 SRI SRP14 SRP9 SRPRA SRPRB SRRT SRSF1 SRSF11 SRSF2 SRSF3 SRSF4 SRSF5 SRSF6 SRSF7 SRSF9 SSB SSBP1 ST13 STC2 STIP1 STOM STON2 STRAP
STX4 STXBP3 SUB1 SUMO2 SUPT4H1 SUPT5H SUPT6H SUPV3L1 SYMPK SYNCRIP SYNE1 TADA2A TAF1 TAF10 TAF15 TAF2 TAF4 TAF4B TAF5 TAF6 TAF7 TARDBP TARS1 TARS2 TCEA1
TCEAL1 TCOF1 TCP1 TDRD5 TECR TET3 TFAM TFB2M TFPI TFRC TGM2 THBS1 THRAP3 THUMPD1 TIA1 TIAL1 TICAM2 TJP1 TJP2 TK1 TKT TLN1 TMED1 TMED10 TMED2
TMED7 TMED9 TMEM109 TMEM214 TMLHE TMPO TNRC6B TOP1 TOX4 TP53 TPM3 TPR TRAP1 TRIM11 TRIM25 TRIM28 TRIM29 TRMT112 TRMT2A TRMT6 TRMT61A TSLIG3A TSLIG3B TSN TSR1
TTC9C TTLL12 TTN TUBA1A TUBA1C TUBA4A TUBB TUBB4B TUBB6 TUFM U2AF1 U2AF2 U2SURP UBA52 UBAP2L UBB UBC UBE2L3 UBE2M UBE2N UBE2O UBE2W UBR4 UBR5 UBTF
UFL1 UHRF1 URI1 USP10 USP11 USP15 USP34 USP39 USP7 USP9X UTP14A UTP3 VAPA VARS2 VASP VCL VPS26A VPS28 VPS35 WBP2 WDR5 WDR77 WNT1 WWOX WWP1
WWP2 XAB2 XPO1 XRCC5 XRCC6 XRN2 YARS2 YBEY YBX1 YBX3 YES1 YTHDF2 YTHDF3 YWHAB YWHAE YWHAG YWHAH YWHAQ YWHAZ ZBTB9 ZC3H11A ZC3H15 ZC3H4 ZC3HAV1 ZCCHC10
ZCCHC3 ZCCHC8 ZFP91 ZFR ZNF281 ZNF326 ZNF787 ZRANB2 ZW10 ZYX
